DERL1 (Homo sapiens): relations recorded in curated interaction databases

DERL1 interacts with AAAS (BioGRID) [PMID 34079125]; ABCC1 (BioGRID) [PMID 34079125]; ABHD12 (BioGRID) [PMID 34079125]; ABHD4 (IntAct/BioGRID) [PMID 32296183]; ACBD3 (BioGRID) [PMID 34079125]; ACBD5 (BioGRID) [PMID 34079125]; ACLY (BioGRID) [PMID 28137758]; ACSL3 (BioGRID) [PMID 34079125]; ADAM17 (BioGRID) [PMID 34079125]; ADCY9 (BioGRID) [PMID 34079125]; ADGRG2 (HPRD) [PMID 15174051]; ADRA1B (HPRD) [PMID 15174051]; AGA (HPRD) [PMID 15174051]; AGK (BioGRID) [PMID 34079125]; AHCTF1 (BioGRID) [PMID 34079125]; AHCY (BioGRID) [PMID 28137758]; AHSG (HPRD) [PMID 15174051]; AKAP1 (BioGRID) [PMID 34079125]; AKAP11 (BioGRID) [PMID 34079125]; AKAP5 (IntAct/BioGRID) [PMID 26496610]; ALB (IntAct/BioGRID/HPRD) [PMID 15174051]; ALDH3A2 (BioGRID) [PMID 34079125]; AMFR (BioGRID) [PMID 16186510, 17872946, 18216283, 21832065, 32614325]; AMPD3 (HPRD) [PMID 15174051]; ANKLE2 (BioGRID) [PMID 34079125].
DERL1 interacts with ANO6 (BioGRID) [PMID 34079125]; ANP32A (BioGRID) [PMID 28137758]; AP1M1 (HPRD) [PMID 15174051]; AP2A1 (BioGRID) [PMID 34079125]; AP4E1 (HPRD) [PMID 15174051]; APBB1 (BioGRID) [PMID 34079125]; APOA1 (HPRD) [PMID 15174051]; APOA2 (HPRD) [PMID 15174051]; APOA4 (HPRD) [PMID 15174051]; APOB (IntAct/BioGRID) [PMID 19164805, 22238364]; APOC1 (HPRD) [PMID 15174051]; APOC2 (HPRD) [PMID 15174051]; APOC3 (HPRD) [PMID 15174051]; APOE (HPRD) [PMID 15174051]; APOL2 (BioGRID) [PMID 34079125]; APP (BioGRID) [PMID 21832049]; AQP6 (IntAct/BioGRID) [PMID 32296183]; ARFGAP2 (BioGRID) [PMID 34079125]; ARFGAP3 (BioGRID) [PMID 34079125]; ARHGAP1 (BioGRID) [PMID 34079125]; ARL6IP5 (IntAct/BioGRID) [PMID 22119785, 34079125]; ASGR2 (BioGRID) [PMID 21062743]; ATF6 (BioGRID) [PMID 34079125]; ATL1 (BioGRID) [PMID 34079125]; ATL2 (BioGRID) [PMID 34079125].
DERL1 interacts with ATM (HPRD) [PMID 15174051]; ATP13A1 (BioGRID) [PMID 34079125]; ATP1A1 (BioGRID) [PMID 34079125]; ATP2A2 (BioGRID) [PMID 28137758, 34079125]; ATP2B1 (BioGRID) [PMID 34079125]; ATP2B4 (BioGRID) [PMID 34079125]; ATP6AP2 (BioGRID) [PMID 34079125]; AUP1 (BioGRID) [PMID 34079125]; AVPR2 (BioGRID) [PMID 18048502]; BBC3 (HPRD) [PMID 15174051]; BCAP31 (IntAct/BioGRID) [PMID 18555783, 34079125]; BET1 (BioGRID) [PMID 34079125]; BNIP1 (BioGRID) [PMID 34079125]; BSCL2 (BioGRID) [PMID 33961781]; C1orf43 (BioGRID) [PMID 34079125]; C2CD2L (BioGRID) [PMID 34079125]; CABLES1 (HPRD) [PMID 15174051]; CACNA1C (BioGRID) [PMID 21186355]; CACYBP (BioGRID) [PMID 28137758]; CAD (BioGRID) [PMID 28137758]; CAMLG (BioGRID) [PMID 34079125]; CAMSAP1 (BioGRID) [PMID 34079125]; CAMTA1 (HPRD) [PMID 15174051]; CAND1 (BioGRID) [PMID 28137758]; CANX (BioGRID) [PMID 28137758, 34079125].
DERL1 interacts with CAV1 (BioGRID) [PMID 24089527]; CCDC47 (BioGRID) [PMID 34079125, 35271311]; CD3D (BioGRID) [PMID 17872946]; CD99 (BioGRID) [PMID 34079125]; CDC45 (HPRD) [PMID 15174051]; CDCA3 (BioGRID) [PMID 34079125]; CDCP1 (HPRD) [PMID 15174051]; CDK5RAP3 (BioGRID) [PMID 34079125]; CDKAL1 (BioGRID) [PMID 34079125]; CEP44 (HPRD) [PMID 15174051]; CFB (HPRD) [PMID 15174051]; CFD (HPRD) [PMID 15174051]; CFH (HPRD) [PMID 15174051]; CFTR (IntAct/BioGRID/HPRD) [PMID 16901789, 16954204, 18555783, 26618866, 34686332, 36012204]; CHKB (HPRD) [PMID 15174051]; CHMP7 (BioGRID) [PMID 34079125]; CIAO2A (IntAct/BioGRID) [PMID 32296183]; CISD2 (BioGRID) [PMID 34079125]; CKAP4 (BioGRID) [PMID 34079125]; CLCA2 (HPRD) [PMID 15174051]; CLCC1 (BioGRID) [PMID 34079125]; CLCN7 (BioGRID) [PMID 34079125]; CLMN (BioGRID) [PMID 34079125]; CLN6 (BioGRID) [PMID 18811591]; CLPP (BioGRID) [PMID 32628020].
DERL1 interacts with CLPTM1 (BioGRID) [PMID 34079125]; CNOT1 (HPRD) [PMID 15174051]; CNPY3 (BioGRID) [PMID 36966971]; COPA (BioGRID) [PMID 34079125]; CPD (BioGRID) [PMID 34079125]; CRB1 (HPRD) [PMID 15174051]; CROT (HPRD) [PMID 15174051]; CST3 (HPRD) [PMID 15174051]; CTSL (HPRD) [PMID 15174051]; CYB5A (BioGRID) [PMID 34079125]; CYB5R1 (BioGRID) [PMID 34079125]; CYB5R3 (BioGRID) [PMID 34079125]; CYBA (BioGRID) [PMID 36122532]; CYP51A1 (BioGRID) [PMID 34079125]; DCD (HPRD) [PMID 15174051]; DDB1 (BioGRID) [PMID 28137758]; DDHD2 (BioGRID) [PMID 34079125]; DDOST (BioGRID) [PMID 28137758]; DDRGK1 (BioGRID) [PMID 34079125]; DDX5 (BioGRID) [PMID 28137758]; DERL2 (IntAct/BioGRID) [PMID 16186509, 22119785, 23867461]; DGKE (BioGRID) [PMID 34079125]; DGKG (HPRD) [PMID 15174051]; DHCR24 (BioGRID) [PMID 34079125]; DHRS7 (BioGRID) [PMID 34079125].
DERL1 interacts with DICER1 (HPRD) [PMID 15174051]; DMD (HPRD) [PMID 15174051]; DNAJA2 (BioGRID) [PMID 34079125]; DNAJB12 (BioGRID) [PMID 34079125]; DNAJC1 (BioGRID) [PMID 34079125]; DNAJC14 (BioGRID) [PMID 34079125]; DNAJC16 (BioGRID) [PMID 34079125]; DSC2 (BioGRID) [PMID 34079125]; DSG2 (BioGRID) [PMID 34079125]; EDEM1 (BioGRID) [PMID 17360537]; EGFR (BioGRID) [PMID 23306155]; EHBP1 (BioGRID) [PMID 34079125]; EI24 (BioGRID) [PMID 34079125]; EIF2AK3 (BioGRID) [PMID 34079125]; EMC1 (IntAct/BioGRID) [PMID 22119785]; EMC2 (BioGRID) [PMID 34079125]; EMC7 (BioGRID) [PMID 34079125]; EMC8 (BioGRID) [PMID 34079125]; EMD (BioGRID) [PMID 34079125]; EPB41L3 (BioGRID) [PMID 28137758]; EPHX1 (IntAct/BioGRID) [PMID 22119785]; ERLIN2 (BioGRID) [PMID 17502376]; ERN1 (BioGRID) [PMID 19135427]; ESYT1 (IntAct/BioGRID) [PMID 22119785, 34079125]; ESYT2 (IntAct/BioGRID) [PMID 22119785, 34079125].
DERL1 interacts with F2 (HPRD) [PMID 15174051]; F7 (HPRD) [PMID 15174051]; FADS2 (BioGRID) [PMID 34079125]; FAF2 (IntAct/BioGRID) [PMID 21909096, 22119785, 22238364, 23665563, 34079125]; FAM114A2 (BioGRID) [PMID 34079125]; FAM177A1 (BioGRID) [PMID 34079125]; FCGRT (BioGRID) [PMID 31289263]; FCRL4 (IntAct/BioGRID) [PMID 32296183]; FDFT1 (BioGRID) [PMID 34079125]; FFAR1 (BioGRID) [PMID 33961781]; FFAR2 (IntAct/BioGRID) [PMID 32296183]; FGA (HPRD) [PMID 15174051]; FKBP8 (BioGRID) [PMID 34079125]; FN1 (HPRD) [PMID 15174051]; FNDC3A (BioGRID) [PMID 34079125]; FPR2 (BioGRID) [PMID 33961781]; FRAS1 (BioGRID) [PMID 34079125]; GABBR1 (HPRD) [PMID 15174051]; GAD2 (IntAct/BioGRID) [PMID 32296183]; GANAB (BioGRID) [PMID 28137758]; GARIN5B (HPRD) [PMID 15174051]; GART (BioGRID) [PMID 28137758]; GBA2 (BioGRID) [PMID 34079125]; GCN1 (HPRD) [PMID 15174051]; GFAP (HPRD) [PMID 15174051].
DERL1 interacts with GGCX (BioGRID) [PMID 34079125]; GJC2 (HPRD) [PMID 15174051]; GNAI3 (BioGRID) [PMID 34079125]; GOLGA3 (BioGRID) [PMID 34079125]; GORASP2 (BioGRID) [PMID 34079125]; GOSR2 (BioGRID) [PMID 34079125]; GPAT3 (BioGRID) [PMID 34079125]; GPAT4 (BioGRID) [PMID 34079125]; GRAMD1A (BioGRID) [PMID 34079125]; GRAMD1B (BioGRID) [PMID 34079125]; GRAP2 (HPRD) [PMID 15174051]; GSN (HPRD) [PMID 15174051]; H1-2 (BioGRID) [PMID 28137758]; H1-4 (BioGRID) [PMID 28137758]; H2AC14 (BioGRID) [PMID 28137758]; H4C1 (BioGRID) [PMID 28137758, 30804502]; H4C11 (BioGRID) [PMID 28137758, 30804502]; H4C12 (BioGRID) [PMID 28137758, 30804502]; H4C13 (BioGRID) [PMID 28137758, 30804502]; H4C14 (BioGRID) [PMID 28137758, 30804502]; H4C15 (BioGRID) [PMID 28137758, 30804502]; H4C16 (BioGRID) [PMID 28137758, 30804502]; H4C2 (BioGRID) [PMID 28137758, 30804502]; H4C3 (BioGRID) [PMID 28137758, 30804502]; H4C4 (BioGRID) [PMID 28137758, 30804502].
DERL1 interacts with H4C5 (BioGRID) [PMID 28137758, 30804502]; H4C6 (BioGRID) [PMID 28137758, 30804502]; H4C8 (BioGRID) [PMID 28137758, 30804502]; H4C9 (BioGRID) [PMID 28137758, 30804502]; HACD3 (BioGRID) [PMID 34079125]; HERPUD1 (BioGRID) [PMID 16289116]; HLA-A (BioGRID/HPRD) [PMID 15215855, 21245296, 34079125]; HLA-C (BioGRID) [PMID 34079125]; HM13 (IntAct/BioGRID) [PMID 25239945, 34079125]; HMOX1 (IntAct/BioGRID) [PMID 22119785]; HMOX2 (BioGRID) [PMID 34079125]; HNF4A (BIND) [PMID 14988562]; HP (HPRD) [PMID 15174051]; HPX (HPRD) [PMID 15174051]; HSP90B1 (IntAct/BioGRID) [PMID 26496610]; HSPA1A (BioGRID) [PMID 28137758]; HSPA1B (BioGRID) [PMID 28137758]; HSPA7 (BioGRID) [PMID 28137758]; HSPA8 (BioGRID) [PMID 28137758]; HUWE1 (BioGRID) [PMID 28137758]; IARS2 (BioGRID) [PMID 34079125]; IGDCC4 (HPRD) [PMID 15174051]; IGF2R (BioGRID) [PMID 34079125]; IGHG1 (HPRD) [PMID 15174051]; IGKC (HPRD) [PMID 15174051].
DERL1 interacts with ILVBL (BioGRID) [PMID 34079125]; INF2 (BioGRID) [PMID 34079125]; IRS4 (BioGRID) [PMID 28137758]; ITGA2 (HPRD) [PMID 15174051]; ITGB1 (BioGRID) [PMID 34079125]; ITGB5 (HPRD) [PMID 15174051]; ITIH1 (HPRD) [PMID 15174051]; ITPR1 (BioGRID) [PMID 34079125]; ITPR2 (BioGRID) [PMID 34079125]; ITPR3 (BioGRID) [PMID 34079125]; JARID2 (HPRD) [PMID 15174051]; JPH1 (BioGRID) [PMID 34079125]; KASH5 (IntAct/BioGRID) [PMID 32296183]; KCNB2 (BioGRID) [PMID 34079125]; KCNMA1 (HPRD) [PMID 15174051]; KLK3 (HPRD) [PMID 15174051]; KPNB1 (BioGRID) [PMID 21832065]; KRT1 (HPRD) [PMID 15174051]; KRT10 (HPRD) [PMID 15174051]; KRT13 (HPRD) [PMID 15174051]; KRT14 (HPRD) [PMID 15174051]; KRT16 (HPRD) [PMID 15174051]; KRT5 (HPRD) [PMID 15174051]; KRT6A (HPRD) [PMID 15174051]; KRT6B (HPRD) [PMID 15174051].
DERL1 interacts with KRT9 (HPRD) [PMID 15174051]; KTN1 (BioGRID) [PMID 34079125]; LAT (HPRD) [PMID 15174051]; LBR (BioGRID) [PMID 34079125]; LDB3 (HPRD) [PMID 15174051]; LEMD3 (BioGRID) [PMID 34079125]; LGALS9 (BioGRID) [PMID 31995728]; LMAN1 (BioGRID) [PMID 34079125]; LMBR1L (BioGRID) [PMID 31073040]; LMNA (BioGRID) [PMID 24623722]; LMNB1 (BioGRID) [PMID 34079125]; LNPK (BioGRID) [PMID 34079125]; LNX1 (IntAct/BioGRID) [PMID 32296183]; LPCAT1 (BioGRID) [PMID 34079125]; LRIG2 (BioGRID) [PMID 34079125]; LRPPRC (BioGRID) [PMID 34079125]; LRRC41 (BioGRID) [PMID 34079125]; LRRC59 (BioGRID) [PMID 34079125]; LSG1 (BioGRID) [PMID 34079125]; LYSMD3 (BioGRID) [PMID 34079125]; MACO1 (BioGRID) [PMID 34079125]; MAGT1 (BioGRID) [PMID 34079125]; MBOAT1 (IntAct/BioGRID) [PMID 26496610]; MCM2 (BioGRID) [PMID 25963833]; MDH2 (BioGRID) [PMID 28137758].
DERL1 interacts with MELTF (HPRD) [PMID 16449195]; MIA2 (HPRD) [PMID 15174051]; MIA3 (BioGRID) [PMID 34079125]; MLX (BioGRID) [PMID 34079125]; MMGT1 (IntAct/BioGRID) [PMID 26496610, 34079125]; MOSPD2 (BioGRID) [PMID 34079125]; MTARC1 (BioGRID) [PMID 34079125]; MTDH (BioGRID) [PMID 34079125]; MTMR3 (BioGRID) [PMID 34079125]; MXRA7 (BioGRID) [PMID 34079125]; MYC (BioGRID) [PMID 36424410]; MYL4 (HPRD) [PMID 15174051]; NBAS (BioGRID) [PMID 34079125]; NCAPD3 (IntAct) [PMID 29028794]; NCLN (BioGRID) [PMID 35271311]; NCOA3 (HPRD) [PMID 15174051]; NDC1 (BioGRID) [PMID 34079125]; NEDD1 (IntAct/BioGRID) [PMID 26496610]; NEMP1 (BioGRID) [PMID 34079125]; NGLY1 (BioGRID) [PMID 16055502]; NLE1 (BioGRID) [PMID 37689310]; NLRC4 (HPRD) [PMID 15174051]; NOC2L (BioGRID) [PMID 34079125]; NOTCH2 (BioGRID) [PMID 34079125]; NPHS1 (HPRD) [PMID 15174051].
DERL1 interacts with NR2C2 (BioGRID) [PMID 30463901]; NR3C1 (BioGRID) [PMID 31182584]; NSDHL (BioGRID) [PMID 34079125]; NUP107 (BioGRID) [PMID 34079125]; NUP133 (BioGRID) [PMID 34079125]; NUP155 (BioGRID) [PMID 34079125]; NUP160 (BioGRID) [PMID 34079125]; NUP210 (BioGRID) [PMID 34079125]; NUP35 (BioGRID) [PMID 34079125]; NUP42 (BioGRID) [PMID 34079125]; NUP98 (BioGRID) [PMID 34079125]; OBSL1 (HPRD) [PMID 15174051]; OCIAD1 (BioGRID) [PMID 32877691]; OPA1 (BioGRID) [PMID 34079125]; OR2T6 (HPRD) [PMID 15174051]; OR3A2 (HPRD) [PMID 15174051]; OR8D2 (HPRD) [PMID 15174051]; OSBPL11 (BioGRID) [PMID 34079125]; OSBPL8 (BioGRID) [PMID 34079125]; OTULINL (BioGRID) [PMID 31056421]; OXA1L (BioGRID) [PMID 34079125]; P2RY2 (BioGRID) [PMID 33961781]; P2RY8 (BioGRID) [PMID 33961781]; PALB2 (HPRD) [PMID 15174051]; PALD1 (BioGRID) [PMID 34079125].
DERL1 interacts with PANX1 (BioGRID) [PMID 34079125]; PARP1 (BioGRID) [PMID 28137758]; PBXIP1 (BioGRID) [PMID 34079125]; PCDH1 (HPRD) [PMID 15174051]; PCDHB15 (IntAct/BioGRID) [PMID 26496610]; PCED1B (HPRD) [PMID 15174051]; PDCL (BioGRID) [PMID 34079125]; PDE3B (BioGRID) [PMID 34079125]; PDE4B (HPRD) [PMID 15174051]; PDZD8 (BioGRID) [PMID 34079125]; PDZRN4 (HPRD) [PMID 15174051]; PEG3 (HPRD) [PMID 15174051]; PEX3 (BioGRID) [PMID 34079125]; PF4V1 (HPRD) [PMID 15174051]; PGRMC1 (BioGRID) [PMID 34079125]; PGRMC2 (IntAct/BioGRID) [PMID 22119785, 34079125]; PIK3CA (BioGRID) [PMID 28178653]; PKMYT1 (BioGRID) [PMID 34079125]; PLA2G4F (HPRD) [PMID 15174051]; PLAG1 (HPRD) [PMID 15174051]; PLXNB2 (BioGRID) [PMID 34079125]; PNP (BioGRID) [PMID 28137758]; POM121C (BioGRID) [PMID 34079125]; POR (IntAct/BioGRID) [PMID 22119785, 34079125]; POU6F2 (HPRD) [PMID 15174051].
DERL1 interacts with PPBP (HPRD) [PMID 15174051]; PPP1R15B (BioGRID) [PMID 34079125]; PPP2R1A (BioGRID) [PMID 28137758]; PPP2R2A (BioGRID) [PMID 28137758]; PRAF2 (BioGRID) [PMID 34079125]; PREB (BioGRID) [PMID 34079125]; PRG4 (HPRD) [PMID 15174051]; PRKCB (IntAct/BioGRID) [PMID 31980649]; PRSS3 (HPRD) [PMID 15174051]; PSMA1 (BioGRID) [PMID 28137758]; PSMA6 (BioGRID) [PMID 28137758]; PSMB6 (BioGRID) [PMID 28137758]; PSMB7 (BioGRID) [PMID 28137758]; PSMC2 (BioGRID) [PMID 28137758]; PSMD1 (BioGRID) [PMID 28137758]; PSMD11 (BioGRID) [PMID 28137758]; PSMD2 (BioGRID) [PMID 28137758]; PSMD3 (BioGRID) [PMID 28137758]; PTGS2 (BioGRID) [PMID 24089527]; PTPN1 (BioGRID) [PMID 34079125]; PTPN2 (BioGRID) [PMID 34079125]; PTRH2 (BioGRID) [PMID 34079125]; QTRT2 (HPRD) [PMID 15174051]; RAB18 (BioGRID) [PMID 34079125]; RAB35 (BioGRID) [PMID 34079125].
DERL1 interacts with RAB3GAP1 (BioGRID) [PMID 34079125]; RAB3GAP2 (BioGRID) [PMID 34079125]; RAB7A (BioGRID) [PMID 34079125]; RABL3 (BioGRID) [PMID 34079125]; RAC1 (IntAct/BioGRID) [PMID 31980649]; RACK1 (BioGRID) [PMID 28137758]; RAE1 (BioGRID) [PMID 34079125]; RANBP2 (HPRD) [PMID 15174051]; RANBP3 (HPRD) [PMID 15174051]; RBM34 (BioGRID) [PMID 34079125]; RBM47 (BioGRID) [PMID 29395067]; REEP2 (BioGRID) [PMID 34079125]; REEP4 (IntAct/BioGRID) [PMID 32296183, 34079125]; REEP5 (BioGRID) [PMID 34079125]; RESF1 (HPRD) [PMID 15174051]; RETREG1 (BioGRID) [PMID 34079125]; RETREG3 (IntAct/BioGRID) [PMID 32296183]; RHO (BioGRID) [PMID 17453418]; RHOA (BioGRID) [PMID 31871319]; RHOJ (BioGRID) [PMID 31871319]; RIGI (BioGRID) [PMID 32513696]; RINT1 (BioGRID) [PMID 34079125]; RLF (HPRD) [PMID 15174051]; RNF103 (BioGRID/HPRD) [PMID 18675248]; RNF113A (BioGRID) [PMID 35819319].
DERL1 interacts with RNF185 (BioGRID) [PMID 24019521, 32738194]; RNF4 (BioGRID) [PMID 29180619]; RNF5 (IntAct/BioGRID/HPRD) [PMID 16901789, 21594788, 24019521, 36074076]; RPA1 (BioGRID) [PMID 28137758]; RPN1 (BioGRID) [PMID 28137758, 34079125]; RRBP1 (BioGRID) [PMID 34079125]; RTN1 (BioGRID) [PMID 34079125]; RTN3 (BioGRID) [PMID 34079125]; RTN4 (IntAct/BioGRID) [PMID 22119785, 34079125]; RUVBL2 (BioGRID) [PMID 28137758]; RYR2 (HPRD) [PMID 15174051]; SACS (HPRD) [PMID 15174051]; SAR1A (BioGRID) [PMID 34079125]; SCAF1 (HPRD) [PMID 15174051]; SCD5 (BioGRID) [PMID 34079125]; SCFD1 (BioGRID) [PMID 34079125]; SCN3B (IntAct/BioGRID) [PMID 32296183]; SCN5A (HPRD) [PMID 15174051]; SCNN1A (BioGRID) [PMID 28137758]; SEC16A (BioGRID) [PMID 34079125]; SEC22B (IntAct/BioGRID) [PMID 22119785, 34079125]; SEC23IP (BioGRID) [PMID 34079125]; SEC24A (BioGRID) [PMID 34079125]; SEC24B (BioGRID) [PMID 34079125]; SEC61A1 (BioGRID) [PMID 29743537].
DERL1 interacts with SEC61B (BioGRID/HPRD) [PMID 15174051, 34079125]; SEC63 (BioGRID) [PMID 34079125]; SEL1L (BioGRID) [PMID 16186509, 23867461]; SELENOS (IntAct/BioGRID/HPRD) [PMID 15215856, 16186509, 16186510, 16289116, 17872946, 21832065 and 2 more]; SEMA6C (HPRD) [PMID 15174051]; SENP1 (BioGRID) [PMID 34079125]; SENP2 (BioGRID) [PMID 34079125]; SERPINA1 (BioGRID) [PMID 21909096, 23867461, 26565908, 29743537]; SERPING1 (HPRD) [PMID 15174051]; SETX (HPRD) [PMID 15174051]; SGO2 (HPRD) [PMID 15174051]; SGPL1 (BioGRID) [PMID 34079125]; SH3BP5 (HPRD) [PMID 15174051]; SHH (BioGRID) [PMID 23867461]; SIRT2 (BioGRID) [PMID 34079125]; SLA2 (HPRD) [PMID 15174051]; SLC10A1 (IntAct/BioGRID) [PMID 32296183]; SLC10A6 (IntAct/BioGRID) [PMID 32296183]; SLC12A2 (BioGRID) [PMID 34079125]; SLC1A1 (BioGRID) [PMID 33961781]; SLC1A5 (HPRD) [PMID 15174051]; SLC25A13 (HPRD) [PMID 15174051]; SLC27A2 (BioGRID) [PMID 34079125]; SLC27A3 (BioGRID) [PMID 34079125]; SLC30A8 (IntAct/BioGRID) [PMID 32296183].
DERL1 interacts with SLC33A1 (BioGRID) [PMID 34079125]; SLC38A2 (BioGRID) [PMID 34079125]; SLC39A10 (BioGRID) [PMID 34079125]; SLC4A7 (BioGRID) [PMID 34079125]; SLC7A14 (IntAct/BioGRID) [PMID 32296183]; SLC7A8 (IntAct/BioGRID) [PMID 32296183]; SLC9A8 (HPRD) [PMID 15174051]; SMC1A (BioGRID) [PMID 28137758]; SMCHD1 (BioGRID) [PMID 28137758]; SMCR8 (BioGRID) [PMID 34079125]; SMIM12 (BioGRID) [PMID 34079125]; SMPD4 (BioGRID) [PMID 34079125]; SNAP29 (BioGRID) [PMID 34079125]; SNAP47 (BioGRID) [PMID 34079125]; SNX19 (BioGRID) [PMID 34079125]; SOAT1 (BioGRID) [PMID 34079125]; SORBS3 (HPRD) [PMID 15174051]; SPAST (HPRD) [PMID 15174051]; SPATA31A7 (HPRD) [PMID 15174051]; SPCS2 (BioGRID) [PMID 34079125]; SPTLC1 (BioGRID) [PMID 34079125]; SPTLC2 (BioGRID) [PMID 34079125]; SRP54 (BioGRID) [PMID 26565908, 29743537]; SRP72 (BioGRID) [PMID 34079125]; SRPRA (BioGRID) [PMID 34079125].
DERL1 interacts with SRPRB (BioGRID) [PMID 34079125]; SRSF4 (BioGRID) [PMID 34079125]; SSR1 (BioGRID) [PMID 34079125]; ST13 (HPRD) [PMID 15174051]; STBD1 (BioGRID) [PMID 34079125]; STIM1 (BioGRID) [PMID 34079125]; STIM2 (BioGRID) [PMID 34079125]; STING1 (BioGRID) [PMID 34079125]; STT3B (BioGRID) [PMID 34079125]; STX18 (BioGRID) [PMID 34079125]; STX5 (BioGRID) [PMID 34079125]; STX8 (BioGRID) [PMID 34079125]; SUN1 (BioGRID) [PMID 34079125]; SUN2 (BioGRID) [PMID 34079125]; SVIP (BioGRID) [PMID 17872946]; SYAP1 (BioGRID) [PMID 34079125]; SYNE1 (BioGRID) [PMID 34079125]; SYNE2 (BioGRID) [PMID 34079125]; SYVN1 (BioGRID) [PMID 16186510, 16289116, 19864457, 23867461, 24807418, 26471130 and 1 more]; TACC1 (BioGRID) [PMID 34079125]; TACC2 (BioGRID) [PMID 34079125]; TAPT1 (BioGRID) [PMID 34079125]; TBC1D20 (BioGRID) [PMID 34079125]; TCF25 (IntAct/BioGRID) [PMID 25416956]; TCP1 (BioGRID) [PMID 28137758].
DERL1 interacts with TCTN3 (IntAct/BioGRID) [PMID 26638075]; TEPSIN (IntAct/BioGRID) [PMID 26496610]; TEX2 (BioGRID) [PMID 34079125]; TEX264 (BioGRID) [PMID 34079125]; TEX44 (IntAct/BioGRID) [PMID 32296183]; THRAP3 (HPRD) [PMID 15174051]; TIAM1 (HPRD) [PMID 15174051]; TLN2 (HPRD) [PMID 15174051]; TMCO1 (BioGRID) [PMID 34079125]; TMED8 (IntAct/BioGRID) [PMID 32296183]; TMEM109 (BioGRID) [PMID 34079125]; TMEM115 (HPRD) [PMID 15174051]; TMEM129 (BioGRID) [PMID 24807418, 25030448, 31289263]; TMEM131 (BioGRID) [PMID 34079125]; TMEM199 (BioGRID) [PMID 34079125]; TMEM201 (BioGRID) [PMID 34079125]; TMEM209 (BioGRID) [PMID 34079125]; TMEM214 (BioGRID) [PMID 34079125]; TMEM31 (BioGRID) [PMID 32296183]; TMEM38B (BioGRID) [PMID 34079125]; TMEM41B (BioGRID) [PMID 34079125]; TMEM63A (BioGRID) [PMID 33961781]; TMEM9 (BioGRID) [PMID 34079125]; TMPO (BioGRID) [PMID 34079125]; TMX1 (BioGRID) [PMID 34079125].
DERL1 interacts with TMX2 (IntAct/BioGRID) [PMID 32296183]; TMX3 (BioGRID) [PMID 34079125]; TMX4 (BioGRID) [PMID 34079125]; TOR1AIP1 (BioGRID) [PMID 34079125]; TOR1AIP2 (BioGRID) [PMID 34079125]; TRAM1 (BioGRID) [PMID 19121997]; TRAPPC11 (HPRD) [PMID 15174051]; TRIM13 (BioGRID) [PMID 34079125]; TRIM25 (BioGRID) [PMID 28137758]; TRIM32 (IntAct/BioGRID) [PMID 32296183]; TRIM67 (BioGRID) [PMID 36215168]; TSC1 (BioGRID) [PMID 34079125]; TSC22D1 (HPRD) [PMID 15174051]; TTN (HPRD) [PMID 15174051]; TTPAL (HPRD) [PMID 15174051]; TTR (BioGRID/HPRD) [PMID 15174051, 26565908]; TYW1 (BioGRID) [PMID 34079125]; UBA2 (BioGRID) [PMID 28137758]; UBAC2 (BioGRID) [PMID 34079125]; UBE2J1 (IntAct/BioGRID/HPRD) [PMID 16901789, 20435896, 32296183, 34079125]; UBE2N (BioGRID) [PMID 28137758]; UBXN4 (BioGRID) [PMID 16968747, 34079125]; UBXN6 (BioGRID) [PMID 19275885]; UBXN8 (BioGRID) [PMID 34079125]; UCHL1 (BioGRID) [PMID 28137758].
DERL1 interacts with UFL1 (BioGRID) [PMID 34079125]; USE1 (BioGRID) [PMID 34079125]; USP14 (BioGRID) [PMID 28137758]; USP19 (BioGRID) [PMID 24356957]; USP20 (BioGRID) [PMID 34079125]; USP33 (BioGRID) [PMID 34079125]; UTP18 (BioGRID) [PMID 34079125]; VAMP3 (BioGRID) [PMID 34079125]; VANGL1 (BioGRID) [PMID 34079125]; VANGL2 (BioGRID) [PMID 34079125]; VAPA (BioGRID) [PMID 34079125]; VAPB (BioGRID) [PMID 34079125]; VARS1 (BioGRID) [PMID 28137758]; VCP (IntAct/BioGRID/HPRD) [PMID 15215856, 16186509, 16186510, 16289116, 16901789, 17872946 and 12 more]; VEZT (BioGRID) [PMID 34079125]; VIPR2 (BioGRID) [PMID 33961781]; VMP1 (BioGRID) [PMID 34079125]; VRK2 (BioGRID) [PMID 34079125]; VWA8 (BioGRID) [PMID 34079125]; WDR41 (BioGRID) [PMID 34079125]; WSB2 (BioGRID) [PMID 37689310]; XBP1 (IntAct/BioGRID) [PMID 25239945]; XRCC3 (IntAct/BioGRID) [PMID 26496610]; XRCC5 (BioGRID) [PMID 28137758]; YIF1B (IntAct/BioGRID) [PMID 22119785].
DERL1 interacts with YKT6 (BioGRID) [PMID 34079125]; YOD1 (BioGRID) [PMID 19818707]; ZC3HAV1 (BioGRID) [PMID 34079125]; ZFAND2B (BioGRID) [PMID 24160817]; ZFYVE27 (BioGRID) [PMID 34079125]; ZMYM2 (BioGRID) [PMID 32891193]; ZNF232 (HPRD) [PMID 15174051]; ZNF292 (HPRD) [PMID 15174051]; ZW10 (BioGRID) [PMID 34079125].
DERL1 is in a complex with AMFR (CORUM) [PMID 17872946]; CANX (CORUM) [PMID 22016385]; DDOST (CORUM) [PMID 22016385]; DERL2 (CORUM) [PMID 16186509, 22016385]; GEMIN4 (CORUM) [PMID 16186510]; RPN1 (CORUM) [PMID 22016385]; RPN2 (CORUM) [PMID 22016385]; SEL1L (CORUM) [PMID 16186509]; SELENOK (CORUM) [PMID 22016385]; SELENOS (CORUM) [PMID 15215856, 16186509, 22016385]; STT3A (CORUM) [PMID 22016385]; SVIP (CORUM) [PMID 17872946]; SYVN1 (CORUM) [PMID 16186509, 16186510]; VCP (CORUM) [PMID 15215856, 16186509, 17872946, 22016385].